2-oxoglutarate-dependent dioxygenase activity (GO:0016706)
Mus musculus, miEAA, GO Annotations indirect mature

microRNAs (45):
- mmu-miR-342-5p
- mmu-miR-124-3p
- mmu-miR-297c-5p
- mmu-miR-338-3p
- mmu-miR-466b-5p
- mmu-miR-203-3p
- mmu-miR-5125
- mmu-miR-297a-5p
- mmu-miR-3473c
- mmu-miR-667-3p
- mmu-miR-340-5p
- mmu-miR-143-3p
- mmu-miR-466f-3p
- mmu-miR-20a-5p
- mmu-miR-374b-5p
- mmu-miR-136-5p
- mmu-miR-329-3p
- mmu-miR-669c-3p
- mmu-miR-511-3p
- mmu-let-7b-5p
- mmu-miR-425-5p
- mmu-miR-3110-5p
- mmu-miR-298-5p
- mmu-miR-297b-5p
- mmu-miR-467f
- mmu-miR-155-5p
- mmu-miR-343
- mmu-miR-6908-3p
- mmu-miR-501-5p
- mmu-miR-466i-3p
- mmu-miR-466l-3p
- mmu-miR-489-3p
- mmu-miR-324-3p
- mmu-miR-369-3p
- mmu-miR-362-3p
- mmu-miR-7b-5p
- mmu-miR-17-5p
- mmu-miR-362-5p
- mmu-miR-713
- mmu-miR-466q
- mmu-miR-30e-5p
- mmu-miR-466o-5p
- mmu-miR-466c-5p
- mmu-miR-1942
- mmu-miR-129-5p
